establishment of body hair planar orientation
Mus musculus, Gene Ontology annotations

Orientation of body hairs, projections from the surface of an organism, such that the hairs all point in a uniform direction along the surface.

Identifier: GO:0048105
Parent terms: is a establishment of body hair or bristle planar orientation
Aspect: biological process
Evidence codes: IGI genetic interaction; IMP mutant phenotype

Genes annotated directly (4):
- Fzd6 (frizzled class receptor 6): acts upstream of or within, IGI with Astn2 PMID:26418459
- Celsr1 (cadherin, EGF LAG seven-pass G-type receptor 1): acts upstream of or within, IMP PMID:18849982; IMP PMID:19357712
- Vangl2 (VANGL planar cell polarity 2): acts upstream of or within, IMP PMID:18849982
- Astn2 (astrotactin 2): acts upstream of or within, IGI with Fzd6 PMID:26418459
